# hemiplegic migraine-developmental and epileptic encephalopathy spectrum

Organism: Homo sapiens
Source: GenCC gene-disease validity submissions

Genes (1):
- ATP1A2 (ATPase Na+/K+ transporting subunit alpha 2): definitive (autosomal dominant, ClinGen) PMID:2313342 PMID:12539047

Identifier: MONDO:0100539
